nephrotic syndrome type 20
Homo sapiens, Rat Genome Database disease ontology annotations

A familial nephrotic syndrome that has material basis in X-linked renal disorder characterized by onset of steroid-resistant nephrotic syndrome and proteinuria in the first years of life in affected males.

Identifier: DOID:0070357
Synonyms: NPHS20; TBC1D8B-RELATED CONDITION
Parent terms: is a familial nephrotic syndrome
Evidence codes: IAGP association of genotype and phenotype

Genes annotated directly (1):
- TBC1D8B (TBC1 domain family member 8B): IAGP from ClinVar; IAGP from OMIM; IAGP from ClinVar PMID:25741868; 1 more
